Set: PMC6420097-NIHMS81307-supplement-Supplementary Table 1.xlsx-H4K20me0 And Me2 pull-down-Label
Species: Homo sapiens
Database: Enrichr library Rummagene signatures
Study: PMC6420097
Set type: gene sets mined from supplementary tables of open-access papers
Resource: https://rummagene.com/

Labelled down (1208):
LSM4, IK, ZBTB44, MECP2, KMT2B, CTR9, HSPB1, KLF13, ESCO1, TFEB, OGT, ANAPC5, NUP43, RPL27, SNRNP27, RFC4, SMARCB1, PLRG1, NIPBL, SUPT5H, NUP88, SEH1L, CMAS, SNRNP70, NDUFS8,
INTS2, BLM, DDX18, RBM39, RPL13, SQOR, ING4, INTS5, FOSL1, TARDBP, QSER1, TMEM214, HNRNPK, HOXC9, WDR89, SNW1, SNRPA, ATP2A2, EME1, INTS1, PRPF4, HNRNPCL4, TAF5, PCBP2, RNF20,
RPRD2, RBM14-RBM4, SNRPD2, KIF4A, NFIX, AHCTF1, ELOB, RPL7A, ZC3HAV1, ATR, AAAS, CERS2, SIX4, SF3A3, NAIF1, RBBP5, GPATCH4, SRCAP, SNRPC, PAXIP1, TADA3, FOS, PHF14, TTN, KDM1A,
INTS3, JDP2, SETD2, TBX3, NAPSA, ISY1, RBM4, SP2, HSPA5, LSM3, ZNF687, MLXIP, PHF3, BCLAF1, FYRD1, LIN37, AATF, NOP2, DDX46, FUBP3, FBXL6, TERF1, MNT, ZSCAN30, LRIF1,
DDX47, FIZ1, FBL, EI24, HDAC1, EPC1, THOC3, ARHGAP11A, MED6, ING1, RFWD3, PCGF1, RPN2, VCPIP1, PTBP1, STAG2, RNF169, HLTF, LAS1L, EXOSC1, ZSCAN5A, CXXC5, LIN9, GTF2IRD1, CEBPG,
CDCA5, DR1, POLR1G, ASH2L, RANGAP1, ACSL3, EXOSC2, USP42, RPS7, PPP1CC, RAE1, HIF1A, RAD50, WAC, RIF1, POGZ, HSPA8, GNL3, SRRT, TRIM28, ZCCHC8, MISP, RPLP2, HOMEZ, KLF5,
HNRNPA0, ZC3H14, MYPOP, SRFBP1, ARID1A, RECQL5, NCBP2L, CIC, INIP, HNRNPUL1, CTDSPL2, RMI2, TRRAP, GTF2I, CDKAL1, PQBP1, POLR2H, PHC3, PALB2, RBM5, ZNF106, DERL1, FA2H, MSL3, MYH9,
CENPV, LSM5, RYBP, RBM28, CHD2, GPATCH1, RMI1, MBIP, HNRNPDL, ATP5F1A, SNRPB2, TRIP12, SLC27A2, SUB1, CCDC86, TOR1AIP1, RPL18, MED17, EPC2, PRP4K, XAB2, BCAS2, HADHB, TERF2, RBM7,
CLOCK, ABCF2, LEMD3, RFC1, SRSF11, PHF21A, MAU2, CDC5L, RCC2, TMEM41B, RPL38, VHL, HNRNPH3, PHF12, THAP1, NFIL3, UQCRH, SRSF1, ACTG1, CHAF1B, HMG20A, POLE3, TMA16, THOC2, RNF168,
KDM2A, TMEM201, TAF4, NDC1, CPSF4, HNRNPA2B1, BRMS1L, ITPR3, ZBTB20, MGA, ZNF219, GPATCH8, MBD4, MPG, HMGN1, WDR82, USP36, TAF12, CEP290, ASXL2, POT1, BAZ1A, ZNF326, BEND3, SMARCC1,
ILF3, RSL24D1, GTF3C1, KANSL2, PCBP1, RABL3, BMAL1, RPA3, MBTD1, RPL27A, NR2C2, RBBP4, SCAF1, CPSF2, IWS1, ISY1-RAB43, MEAF6, BRCC3, CEBPA, SIN3A, KIF2C, KLF16, CEBPD, RPL19, SNRPE,
SMNDC1, PRR12, CDCA2, ZNF319, CACTIN, NUSAP1, TFE3, RPS3A, INTS7, OTX1, RPS10, CREB3L2, NEMP1, RPL32, NFIC, POLR2E, RRP15, SUMO1, HNRNPCL1, MFAP1, VIM, RPL36, CUL1, HMGXB4, TASOR,
NUP98, RPS8, TMEM109, POLR2A, SNRPA1, ABCF2-H2BK1, FYTTD1, PHF20, BAP1, INTS10, RPS18, RBMX2, RNPS1, PHC2, SART1, MBD2, PRKDC, FTSJ3, LIG3, DDX51, NCAPD3, TBL1XR1, CLASRP, HIRA, WRN,
KMT2A, NR4A1, PHF5A, DDX5, RPS17, RPL21, RPL15, RANBP2, FADS1, RAD23B, RPS2, HNRNPL, NONO, TAF1C, TPX2, SKIL, PRDM11, CPSF7, NKTR, STEEP1, SNIP1, XRN2, POLR2K, NCOR1, ELOC,
ZSCAN21, RRP9, GLYR1, ACIN1, JMJD1C, CHTOP, CBLL2, BANF1, RTCB, RBBP6, PWWP2A, RNF40, ANAPC7, VAPA, CPT1A, HNRNPF, MED4, TAF5L, STOM, CWC15, ARNT, LMNB2, RBM27, EIF6, PRPF38A,
U2SURP, CHD3, ARGLU1, YAP1, HMG20B, JUND, NFIB, RFX5, TAF7, YAF2, TEAD3, POP1, TCOF1, EIF4G2, ZNF205, CPSF3, RPL3, RFC3, ORC5, SLC27A4, UIMC1, PEX11B, HCFC2, NAA40, SRBD1,
ANAPC16, HES7, VRK3, BRD2, ATAD3B, EBNA1BP2, RPLP1, PATZ1, MCCC1, RPL6, NCLN, REST, NUP62, CDK13, CKAP4, RFX7, FOSL2, DNAJA1, THAP4, DOCK5, SIRT7, PITX1, NUP214, E2F6, NOLC1,
NUDT21, ACTR8, SRSF10, CIZ1, PHRF1, DDX54, RPL23, BUB3, CETN2, NUCLEOLIN, HOXA10, DDX52, TBL3, PPP2R1A, PRDM2, SNRNP200, RREB1, FHL2, TRA2A, KAT7, ACTB, RPL29, L3MBTL3, ZMYM4, SYMPK,
NOC2L, SCAF11, THOC1, SF1, CDC16, SMC2, HACL2, RPL18A, DPY30, TAPBP, KDM6A, KDM2B, CENPF, DPM1, MDC1, WDR5, SNU13, MORF4L2, ZFC3H1, HMBOX1, PDS5A, SF3B1, BRMS1, RUNX1, ANAPC1,
BABAM2, SKI, ZNF668, ORC3, ILF2, ESYT2, RPL35A, USF2, UCHL5, CDC73, TMTC3, NOM1, SCD, BUD31, SLX9, SRSF3, RFC5, RPL31, BHLHE40, MSL2, ATXN7L2, INO80, SMAD4, DSP, CDCA7L,
CREB1, SUN2, SPCS2, MLLT1, PREB, HNRNPCL2, ZSCAN5DP, MOGS, DST, UTP20, MORF4L1, ABRAXAS1, MTREX, KHDRBS1, BACH1, SRPRA, MAP7D1, RBM15, HNRNPH1, DEK, MED10, SAMD1, HMGA1, HIGD1A, MXI1,
ZBTB14, LUC7L3, SNRPD1, SF3B4, ALYREF, GPS2, CREM, NUP107, RAD21, GATA2, HNRNPH2, CHD7, SKP1, KDM5A, ELAVL1, RPL4, EXOSC3, CUX1, BAZ2B, VAPB, SLTM, SYNCRIP, POLR2B, POLR2L, WDR75,
TTF2, DDX24, SRRM1, CASZ1, SOAT1, NOP58, ZC3H11A, XRCC5, CXXC1, DHX15, SIX2, SURF6, HSPA9, TIMM50, TAF6L, TLX3, RBM14, RBM15B, ZMYM2, JADE3, SAP30BP, PHF2, SEC22B, GTF3C2, RBM25,
ZMYM3, SFPQ, BRD4, GTPBP4, PPP1CB, PRPF19, NDUFS6, TIMM9, ING5, URB1, KAT5, TOP2B, ATP5F1B, KLF4, MYBL2, HNRNPA3, TMEM237, THRAP3, SP1, KAT2A, RUVBL2, MATR3, ING3, TAF6, SF3B2,
NOL10, LBR, DHX38, SAP30, NHP2, CCDC12, TECR, KDM1B, INO80C, SRP14, SREBF1, FOXK1, HNRNPR, SMARCE1, NOP9, LSM2, ZBTB7A, NOL8, TRA2B, RBM10, MDN1, DKC1, TOP1, ATF2, CELF1,
TRIM27, EXO1, GATAD1, NOP10, RBM42, EP400, DDX41, ARID5B, ZFR, RPL34, RPS14, WDR43, KNOP1, BRIX1, EXOSC10, DDOST, KIF23, ZNF740, CBX5, CHD4, MAP7D3, RRBP1, LRRC59, H1-2, SRSF5,
SF3A2, HSPD1, BPTF, ARID4A, XRCC6, MSH2, MAFF, BANP, UTP18, TMEM209, USP3, CASP8AP2, TOP3A, ZKSCAN8, UBN1, TREX1, SMARCA4, NPM1, SAP130, NSD3, EPOP, PABPN1, ZZZ3, WDR18, NUP153,
WDR33, NUP50, POLB, ZBTB39, ZNF148, SRRM2, MNDA, RPS19, HDGFL2, ZBED4, PRPF6, H1-6, RBM3, CEBPB, RCOR1, NIFK, RPS11, KRT18, ATP5PF, ZSCAN5C, HELLS, PGAM5, SUPT6H, ACTR6, TOPBP1,
RBPJ, ATRX, RING1, FOXL2, CABIN1, TMPO, TAF9, RFXAP, KPNA2, HDAC3, PCCA, H1-5, ZNF395, ZNF146, EED, DMAP1, NTHL1, SRPRB, GATA6, HCFC1, TRAM1, PHB1, ATAD3A, ATP5F1D, DNTTIP2,
PNISR, YLPM1, BRCA1, TCF3, AKAP8, ZCCHC7, USF1, NCAPH2, RPL11, SPTA1, BAZ1B, PRPF8, DDX50, COPA, PAX6, MECOM, YEATS4, HNRNPD, CBX8, PTRH2, ZSCAN29, TFAP2D, ERF, NOP56, ADAR,
ZC3H11B, NCOA5, AURKA, NCOR2, FIP1L1, MAFG, MYBBP1A, PRPF31, CEBPZ, SAP30L, RPL10A, HMGN5, FANCA, AP2A1, WTAP, FOXK2, IKBIP, ONECUT2, UBP1, CLN6, RFC2, ARID4B, TIMM8B, POLR2F, LMO7,
RPL12, SAFB, FRG1, NFE2L2, CBLL1, ACTL6A, GTF3C5, RPS28, DCLRE1A, ENY2, JAZF1, ATP5F1C, PARP2, ZC3H13, DDX21, BRD8, RPS27A, ATP5PO, PNKP, TCF7L2, DDX23, NBN, TBL2, CDC23, SFSWAP,
POLR3E, MBD3, LEO1, RCOR3, YEATS2, MTA1, HOXC10, H2BC5, LMNB1, ING2, SSR3, POLR1C, ORC1, RAI1, RRP1B, DIDO1, NKRF, ZNF276, MAP7, TFAP4, KIF18B, NIP7, ZNF638, SUPT7L, NOL9,
ZNF768, HADHA, ELF2, FBXO11, CHD6, PDCD11, SRSF6, NSD1, TFAM, DNAJC9, INTS11, SCML2, CDYL, HMGN3, CDC6, SUPT16H, NGDN, SAMD4A, E4F1, CTCF, ZNF281, DEAF1, EYA4, DDB2, MTF2,
BABAM1, NDUFB10, NFXL1, CPSF1, SUPT20H, LCOR, HOXD9, RPS4X, CKAP2, MUS81, COX5A, WDR76, RPS23, RAN, INTS6, INO80D, CD2BP2, GATAD2A, RPN1, RPL14, TINF2, DNAJA3, RPL5, SPTY2D1, PCGF6,
SRP9, XPC, INTS12, RPL8, KPNB1, FOXC1, SF3A1, YTHDC1, SLC25A3, ATAD3C, ORC2, SUZ12, RSRC1, VKORC1, RPS5, MKI67, SSRP1, POLR2I, CUL4A, THOC6, NUMA1, PYHIN1, WIZ, LSM7, NOP16,
KMT2D, ANAPC2, MSANTD3, THEM6, UBN2, EXOSC6, MTDH, INTS14, BAG2, UHRF1, SMARCA5, ISG20L2, HOXA11, CHAMP1, HP1BP3, POLR2C, PBRM1, PAF1, MED9, DCLRE1B, PAGR1, MIDEAS, RPA2, ZNF609, MLX,
RPS6, PAXBP1, SLC25A4, FKBP11, SF3B5, RPL22, ADNP, PARP1, FBXO28, SRSF2, DDX17, SAP18, SUPT3H, ASPH, ZMYND8, TIGD2, HNRNPM, NSD2, EPRS1, TAF15, ERH, MSH3, EZH2, GAR1, FUS,
ZNF644, NOL7, AUP1, PPHLN1, KIF22, SRSF8, PRC1, ZC3H8, STT3B, TIGD5, ZNF512B, DNAJA2, TIMM8A, HNRNPC, DNAJC1, INO80E, LUC7L, PKP3, TFAP2A, NFRKB, RAVER1, KIF20A, PHF8, MEN1, WWTR1,
JUN, KIF4B, SCAF4, MED1, TFPT, NDUFA5, UBE2I, LMNA, ZFP64, MLXIPL, RPA1, EMD, ATXN7L3, EFTUD2, U2AF2, G2E3, FAU, SP110, CDC27, HDAC2, DNMT1, TERF2IP, DDX42, MYL6, TRMT112,
SGF29, NOL11, ELF4, VAMP5, OSBPL3, SNRPD3, JUNB, GATAD2B, DDX56, H1-0, ZBTB7B, FANCM, MCPH1, ACTR5, MITF, SMCHD1, SRSF7, GRWD1, RBM17, LIN52, SRSF9, RALY, AGPAT2, CDC40, RNF2,
RUVBL1, RPS13, NUP133, SRSF4, LEMD2, TFAP2C, VPS72, CHERP, RRP1, H1-10, BRD3, LDLR, CHAF1A, THOC5, KARS1, PPP1CA, MAFK, ATF3, SMU1, PRPF3, CKAP5, LIN54, HNRNPAB, TICRR, POLR1E,
LSM6, KTN1, FLYWCH1, ARL6IP4, RPS12, ANAPC10, NCOA6, MXD4, PNN, MIER1, AHNAK, HOXC11, YY1, AHDC1, HIRIP3, YIPF5, MAX, MRGBP, KANSL3, UBTF, PRPF40A, MRE11, PSIP1, MAGT1, EWSR1,
TOX4, TOP2A, TAF10, MTA2, RSL1D1, DDB1, GTF3C4, SLC25A5, ZNF318, LYAR, DLGAP5, USP39, CBX4, MCRS1, NCBP2AS2, ATF1, HNRNPU, MAZ, MCCC2, SAFB2, RBX1, L3MBTL2, INTS4, ELOVL1, ZC3H18,
WDR3, POLR2D, LUC7L2, U2AF1, LLPH, PPP1R10, NFIA, ATF7, KMT2C, SMC1A, HMGN2, APTX, REEP4, ZNF48, RPL23A, DHX9, SDCBP, RPL24, NPM3, RPL7L1, TMEM33, TFIP11, PELP1, GOSR1, BAZ2A,
SINHCAF, FNBP4, RACGAP1, NUP93, DNAJC19, TET3, HEATR1, TTF1, RPS20, ACD, RPL7, RBM22, SF3B3, ZNHIT1, RPL28, MBD1, TCERG1, WDR36, LRWD1, BBX, PPIG, SFMBT1, NAT10, H2BC13, INTS9,
RBBP7, SPEN, SON, UQCRHL, EIF4A3, KAT8, PC, COIL, ATP5PD, CBX3, RCC1, RRP8, ABCC1, NXF1, TADA2B, JRKL, USP7, AFG3L2, SETX, CCAR1, DNTTIP1, MSL1, ZSCAN5B, SYF2, ATAD5,
RRP12, RPP38, ARL6IP6, UTP4, EXOSC4, TFCP2, SLFN5, SIN3B, RPS25, ZNF629, VRK2, MACO1, SLC7A5, AIMP2, KANSL1, CHD1L, NCBP2, NUP188, SUDS3, TIMM13, DHX8, VEZF1, DHX33, SS18L2, SEC61B,
RPRD1B, CHRAC1, SNRPF, XRCC1, HTATSF1, ZBTB17, CDC26, INTS13
